FKH2 (Saccharomyces cerevisiae): relations recorded in curated interaction databases

FKH2 interacts with ACE2 (IntAct) [PMID 16554755]; ADH2 (IntAct/BioGRID) [PMID 11805837]; CCR4 (BioGRID) [PMID 29158339]; DSN1 (BioGRID) [PMID 21107429]; INO80 (IntAct/BioGRID) [PMID 11805837]; ORC1 (BioGRID) [PMID 22265405]; ORC2 (BioGRID) [PMID 22265405]; ORC3 (BioGRID) [PMID 22265405]; SSA1 (IntAct) [PMID 19536198]; SSA2 (IntAct) [PMID 19536198]; TRA1 (BioGRID) [PMID 22308403].